Organism: Rattus norvegicus
Source: miEAA, GO Annotations indirect mature

microRNAs (6):
rno-miR-141-3p, rno-miR-193b-3p, rno-miR-34a-5p, rno-miR-7a-5p, rno-miR-7b, rno-miR-93-5p

microRNA set: myeloid progenitor cell differentiation (GO:0002318)
